OVOL1 (ovo like transcriptional repressor 1)
Homo sapiens, ChEA3 tissue library, adipose

Content: genes co-expressed with the factor in samples of this tissue

Co-expressed genes (300):
KRT6C ESRRAP2 SLC6A19 CTC-250P20.2 LYPD8 CLCA4 KHDRBS2 TUBA3D RBFOX1 YTHDF3 AL365273.1 TSSK1B KCNJ10 KCNJ4 RP3-370M22.8 CTD-2666L21.1 RP11-213G2.1 BMS1P4 UGT2B17 C3orf85 ALPI LGALS9DP MRPL35P3 GAD1 RP11-343C2.7
DPPA2P4 CPLX3 RP11-403I13.9 CTD-2285G11.1 ANKRD62P1 SPINK7 RP11-84A14.6 CLVS2 CTXN2 SLC39A12 GRM5 RP11-123K3.4 RP11-303G3.6 RP11-586K12.13 SI PPP1R2P1 CA7 CEACAM20 RP11-672F9.1 PARP4P3 RP11-404P21.9 RP11-403I13.4 CTC-295J13.3 GLUD1P6 MGAM2
HCG22 RP11-15B24.3 GLUD1P2 UBE2L2 ZCCHC12 DEFB109B KCNK4 FSTL5 RP1-37E16.12 XX-FW81066F1.2 OR52H2P RP3-465N24.5 FAM25A SIGLEC22P CYP4A26P RP11-508N22.9 AP005242.1 CHRM1 ENPP7P3 SERTM2 PFN1P3 VPS11 ZNF705A RP11-382B18.5 CEP164P1
RPS9P1 CALML3 PGBD4P3 GPR79P PFN1P4 ANTXRLP1 RAB3A KRTAP5-2 RP11-433C9.3 RFPL1 CTD-2207L17.1 FAM3D BRINP3 AC005779.2 CYP4A27P AC004381.8 ENPP7P4 CTD-2313N18.7 HNRNPA1P7 MRPL42P4 OR6F1 RP4-614O4.11 FOXD3 AC144568.4 CDH9
LCT RP11-741G21.1 APOA4 DDN RP11-392E22.5 HSFY2 AC016582.2 CTD-2547E10.6 ENPP7P1 RP11-402G3.3 AF001550.9 PTP4A1P6 RP11-613H2.1 RP11-885B4.2 RP11-77K12.5 RP5-937E21.8 RAB40AL ANKRD18CP RP11-157L3.6 DUXAP8 RPS10P14 SPTLC1P1 RP11-1223D19.1 RP13-210D15.9 RP11-343C2.9
LY6D TRGV1 PDE4DIPP4 RP11-402G3.5 IFITM4P CCDC196 HMGN2P27 PPP1R2 AC092835.2 RPL7P42 INHCAP RP11-193F5.4 PCBP2 LINC00674 RP11-474N8.9 RP11-330M2.4 TMEM238L AC000095.12 RP11-1223D19.2 CSPG4P5 RP11-6B6.3 RP11-23J9.6 RP11-407P15.1 RP11-157F24.1 STRIP1
CFAP47 SMURF2P1 UPK1A TRIM26BP AGAP13P RP11-848G14.2 NUS1P2 RP13-210D15.4 RPS21P4 RP11-55J15.2 CATSPERZ GCSHP3 COX7BP2 ACSM4 DASS-23B5.1 CCDC175 ARSLP1 PRSS51 RP11-553K23.2 ANKFN1 SLC17A6 TDH LRRC7 MS4A15 ACMSD
MIPEPP3 RP11-697N18.3 RP11-119J18.1 CKS1BP7 NBPF5P SRP54-AS1 SCAMP1 CD99P1 MYOT UGT2B7 DEFB109A ZNF705EP RP3-391O22.3 RNASE7 RP11-605P22.1 BMS1P7 AC007272.3 RP11-401E9.3 SMIM2 RP4-533D7.3 RP11-262H14.11 OR2A4 RP11-425L10.1 RNY4P13 ZP3RP
EVX1 MBL3P EEF1DP2 ACSM5P1 DEFA6 RPL23AP11 LA16C-60H5.7 NDP BP-2171C21.2 RP11-64D22.5 CDX1 SPDYE18 RP11-454P7.3 RP11-23J9.7 SERPINA15P PFN1P6 AC243587.1 HMGN2P5 FAM25BP TRIM31 GLYCAM1 RPL23AP51 HMGN2P38 UGT1A6 RP11-119D9.4
RP11-74C1.2 KRT18P12 ABHD16A ALPP OR3A3 RP11-307N16.6 PTMAP4 RP5-1099D15.1 ANOS2P DEFB109D TMEM191B UBE2Q2P6 PPP1R2P2 RPSAP41 OR8T1P RP11-145E5.5 RP11-113C12.4 GIMD1 AC025263.3 PYY2 AC009120.3 RP11-686G8.1 BMS1P17 CTNNA2 RP11-403P17.5
RP11-403F21.4 CCDC150P1 RP11-496I2.5 TPTE2P5 FAM238A RPL13P6 BMS1P12 RP11-795F19.5 AC073464.7 FAM91A3P CH17-270A2.2 RP11-506K19.1 DEFB131A H3P4 CCDC192 GPR61 RSU1P2 NR2E3 RP11-96L14.7 AC055876.1 FAM187B2P KRT18P60 RP11-204M4.2 AC007228.8 GJA9
RPL23AP34 PPP1R2P4 RP11-763B22.3 CR848007.2 LDC1P RP11-369J21.13 ST3GAL1P1 RP11-248C1.3 WASHC2FP AC007389.1 PSPC1P1 RFPL2 AP002884.2 PPIEL PDXDC2P LILRA4 RP11-505K9.4 ATE1OSP SLC25A24P1 RPL23AP64 CCL27 RP11-727A23.1 LMAN1L TMEM61 RP11-481L19.3
